microRNA set: C7orf50
Species: Homo sapiens
Database: miEAA, NPInter mature

microRNAs (9):
hsa-miR-1224-3p, hsa-miR-491-3p, hsa-miR-199b-5p, hsa-miR-149-3p, hsa-miR-199a-5p, hsa-miR-1197, hsa-miR-551a, hsa-miR-490-3p, hsa-miR-551b-5p
